# sperm part

Organism: Homo sapiens
Source: Harmonizome dataset GO Cellular Component Annotations 2015
Set type: cellular component

Any constituent part of a sperm, a mature male germ cell that develops from a spermatid. (Gene Ontology, GO_0097223)

Genes (119):
ACR, ACRBP, ACRV1, ADAM15, AK1, AK2, AKAP3, AKAP4, ARC, ARSA, ATP6V0A2, ATP6V1E2, ATP8B3, BMF, BSG, CABYR, CALR, CAPN11, CAPZA3, CATSPER3, CATSPER4, CATSPERD, CATSPERG, CAV1, CAV2,
CCT6A, CD46, CEP131, CLK3, CRCP, CTNNA1, CTSH, CXADR, CYLC1, DLD, DRD2, DYNLT4, EQTN, FABP9, FLACC1, FLOT2, FNDC3A, FSCB, GAPDHS, GLIPR1L1, GNAT3, HEXB, HK1, IFT172, IFT27,
IFT81, IFT88, IQUB, ITGA1, ITGB1, IZUMO1, KIF2A, KIT, KNL1, LOXL1, MNS1, NCF2, NHERF1, NME5, NOTCH1, OAZ3, PACRG, PATE4, PCSK4, PFKM, PGAM4, PLA1A, POMT1, PTCHD3, RAB3A,
RACGAP1, RND2, RNF38, RPGR, SEPTIN12, SEPTIN4, SERPINA5, SKIL, SLC26A3, SLC26A6, SLIRP, SPACA1, SPACA3, SPACA4, SPACA7, SPACA9, SPAG17, SPAG8, SPAG9, SPATA18, SPEF2, SPESP1, STK31, SUN1, SV2B,
SYT8, TBC1D21, TBXA2R, TCP1, TEKT3, TEX101, TEX22, TMEM190, TRIM36, TRIP11, TSKS, TSSK1B, TSSK2, TXNDC8, USP8, VEZT, ZP3, ZPBP, ZPBP2

Link: http://amigo.geneontology.org/amigo/term/GO:0097223
